neutrophil homeostasis
Mus musculus, Gene Ontology annotations

The process of regulating the proliferation and elimination of neutrophils such that the total number of neutrophils within a whole or part of an organism is stable over time in the absence of an outside stimulus.

Identifier: GO:0001780
Parent terms: is a leukocyte homeostasis; is a myeloid cell homeostasis
Child terms with annotated genes: neutrophil apoptotic process (3); neutrophil clearance (6)
Aspect: biological process
Evidence codes: IEA electronic annotation; IGI genetic interaction; IMP mutant phenotype; ISO sequence orthology

Genes annotated directly (15):
- Anxa1 (annexin A1): involved in, IMP (occurs in bone marrow cell) PMID:21957127; IEA; ISO
- Btk (Bruton agammaglobulinemia tyrosine kinase): involved in, ISO; IEA
- Cfh (complement component factor h): acts upstream of or within, IGI with Hc (has input Hc) PMID:16769899
- Csf1r (colony stimulating factor 1 receptor): involved in, ISO
- Fam3d (FAM3 metabolism regulating signaling molecule D): acts upstream of or within, IMP PMID:29853563
- Hc (hemolytic complement): acts upstream of or within, IGI with Cfh (has input Cfh) PMID:16769899
- Jam3 (junction adhesion molecule 3): acts upstream of or within, IMP PMID:17455169
- Lilrb4a (leukocyte immunoglobulin-like receptor, subfamily B, member 4A): acts upstream of or within, IMP PMID:15827966
- Mecom (MDS1 and EVI1 complex locus): acts upstream of or within, IMP (occurs in blood) PMID:17029558
- Mpl (Mpl proto-oncogene, thrombopoietin receptor): involved in, ISO
- Mthfd1 (methylenetetrahydrofolate dehydrogenase (NADP+ dependent), methenyltetrahydrofolate cyclohydrolase, formyltetrahydrofolate synthase): involved in, IMP PMID:23704330
- Pde4b (phosphodiesterase 4B, cAMP specific): acts upstream of or within, IMP PMID:15585880
- Sh2b3 (SH2B adaptor protein 3): involved in, IGI with Ldlr PMID:27430239
- Slc37a4 (solute carrier family 37 (glucose-6-phosphate transporter), member 4): acts upstream of or within, IMP (occurs in peritoneal cavity) PMID:16891306
- Tspan9 (tetraspanin 9): acts upstream of or within, IMP PMID:34048705

Further genes annotated to more specific terms (8):
- Il6 (interleukin 6)
- Axl (AXL receptor tyrosine kinase)
- Hmgb1 (high mobility group box 1)
- Ccr2 (C-C motif chemokine receptor 2)
- Xkr8 (XK related 8)
- Ifng (interferon gamma)
- Mertk (MER proto-oncogene tyrosine kinase)
- Itgam (integrin alpha M)
